Organism: Homo sapiens
Source: miEAA, miRWalk GO mature

microRNAs (6):
hsa-miR-615-3p, hsa-miR-7-5p, hsa-miR-1-3p, hsa-miR-16-5p, hsa-miR-124-3p, hsa-miR-769-3p

microRNA set: GO0016528 sarcoplasm
